# PD194331

Organism: Homo sapiens
Source: Probes & Drugs

Targets (4):
- CTSB (cathepsin B): biochemical pActivity 7.0
- CTSK (cathepsin K): inhibitor; covalent; biochemical pActivity 8.76; cellular pActivity 7.52
- CTSL (cathepsin L): biochemical pActivity 9.12
- CTSS (cathepsin S): biochemical pActivity 8.08; cellular pActivity 6.03
